Organism: Sus scrofa
Source: Gene Ontology annotations
Aspect: biological process
Evidence codes: IEA electronic annotation

Genes annotated directly: involved in, IEA (6):
ADCY1, AKAP5, APP, CHRNA7, EPHB2, SQSTM1

GO term: positive regulation of long-term synaptic potentiation
Any process that activates or increases the frequency, rate or extent of long-term synaptic potentiation.
Identifier: GO:1900273
Synonyms: up regulation of long-term synaptic potentiation; up-regulation of long-term synaptic potentiation; upregulation of long-term synaptic potentiation
Parent terms: is a positive regulation of synaptic transmission; is a regulation of long-term synaptic potentiation
Regulates: positively regulates long-term synaptic potentiation
